Slx1-Slx4 complex
Saccharomyces cerevisiae S288C, Gene Ontology annotations

A heterodimeric protein complex that possesses an endonuclease activity that specifically cleaves certain types of branched DNA structures; because such structures often form during the replication ribosomal DNA (rDNA) repeats, the complex plays a role in the maintenance of rDNA. The subunits are known as Slx1 and Slx 4 in budding and fission yeasts, and are conserved in eukaryotes.

Identifier: GO:0033557
Parent terms: is a nuclear protein-containing complex; part of nuclear chromosome
Aspect: cellular component
Evidence codes: IBA biological aspect of ancestor; IEA electronic annotation; IPI physical interaction

Genes annotated directly (2):
- SLX1 (endonuclease): part of, IPI with SLX4 PMID:12832395; IPI PMID:16267268; IEA; IBA
- SLX4 (Slx4p): part of, IPI with SLX1 PMID:12832395; IPI PMID:16267268; IEA
